# cell morphogenesis

Organism: Danio rerio
Source: ZFIN single-gene phenotypes, by affected structure or process
Aspect: biological process

The developmental process in which the size or shape of a cell is generated and organized.

Genes whose perturbation gives this phenotype (3):
- gpc4 (glypican 4): (disrupted) gpc4<m119/m119> ZDB-PUB-070920-4
- pou5f3 (POU domain, class 5, transcription factor 3): (disrupted) pou5f3<m793/m793> (AB) ZDB-PUB-080218-29; (disrupted) pou5f3<m793/+> (AB) ZDB-PUB-080218-29
- vangl2 (VANGL planar cell polarity protein 2): (disrupted) vangl2<m209/m209> ZDB-PUB-070920-4

Further genes annotated to more specific terms (243):
ache, adcy8, adgrg6, adora2b, agrn, ahi1, alcamb, aldh1a2, als2b, anos1a, ap1s1, apc, appb, asah1b, ascc1, atl1, atoh7, bace1, bdnf, beyo, bln, bluk, boc, boj, brd,
brek, capn1a, ccdc80l1, ccsapb, cdh11, cdh2, cdh4, chd7, chodl, chp1, chrna1, clew, cln3, cnr1, cntn2, col19a1, col4a5, col6a2, col6a3, col6a4a, col6a4b, coro1a, cpsf1, cxcl12a, cxcl12b,
cxcr4b, cyfip2, daam1a, dagla, dcc, ddl, ddx41, dhv, disp1, dla, dpysl2b, dpysl3, dusp26, dync1h1, dzip1, eif2b3, emx2, emx3, esa, exa, exosc3, exosc8, ext2, extl3, f2r,
fam53b, fbxo5, fezf2, fgf19, fgf8a, flt4, fmr1, fn1a, foxd1, fus, fuzz, fzd3a, gars1, gas7a, gdf6a, gle1, gli1, gli2a, gli2b, glrx2, gmds, gna, grna, hnrnpr, insm1a,
isl1a, islr2, ist1, itga5, itga8, katna1, kctd13, kif15, kif22, kif5aa, kifbp, kof, lama1, lamb1a, lamc1, late, lhx2b, loe, lpin1a, macf1a, mapk3, mapk8ip3, mbtps1, mecp2, med12,
mfn2, mib1, mich, mio, mir125b-1, miss, mkn, mmp14a, mmp2, musk, mycbp2, myf6, myo7aa, nbeal2, ncam1a, ncam1b, ncoa3, ndr2, ndrg4, neurog1, nkx2.2a, nos1, notch1a, notum2, nrp1a,
ntn1a, ntn1b, olfm1a, olfm2a, pard3ab, pax2a, pcdh15a, pigk, pink1, pitpnaa, plod3, plxna3, ppp4ca, prdm14, prickle1a, prkci, prnprs3, ptch2, ptk2ab, ptprfa, ptprfb, rb1, rbm7, rgd, rgs4,
robo2, robo3, rp2, rtn4a, rtn4b, rtn4r, runx1, scn1bb, scrib, sec63, sema3aa, sema3d, sema5a, shha, shir, slbp, slc17a6b, slc33a1, slc35b2, smn1, smo, spast, spg11, srrm4, st8sia2,
tard, tardbpb, tbx6, tcf7l1b, tenm4, tlcd3ba, tmem41b, tmem59l, tncb, top2b, tot, tpp1, tppp2, tps, trarg1a, trip4, tsc2, ttn.2, ulk2, unm_p32cqeg, unm_tc265y, unm_tc38, unm_tj256, unm_tk48z, unm_tm147z,
unm_tm276y, unm_tm43, unm_tm46z, unm_tp32, unm_tv56, unm_tv59z, unm_tw3z, unm_ty31y, unm_ty6z, unm_ty77z, vegfc, vps45, walk, washc5, wnt11, wnt5b, woe, zfyve26

Identifier: GO:0000902
Synonyms: cellular morphogenesis
Parent terms: is a anatomical structure morphogenesis
Child terms with annotated genes: epithelial cell morphogenesis (1); unidimensional cell growth (1); platelet morphogenesis (1); oocyte morphogenesis (1); cell morphogenesis involved in neuron differentiation (224); cell projection morphogenesis (215); anterior lateral line nerve glial cell morphogenesis involved in differentiation (1); posterior lateral line nerve glial cell morphogenesis involved in differentiation (5); lens fiber cell morphogenesis (4); chondrocyte morphogenesis (1); endothelial to hematopoietic transition (4)
